Term: megalencephalic leukoencephalopathy with subcortical cysts
Species: Homo sapiens
Database: DISEASES (Jensen lab), knowledge channel; confidence from 1 to 5
Description: A leukodystorphy characterized by infantile-onset macrocephaly, often with mild neurologic signs at presentation (such as mild motor delay), which worse with time, leading to poor ambulation, falls, ataxia, spasticity, increasing seizures and cognitive decline.
Identifier: DOID:0080315
Synonyms: infantile leukoencephalopathy and megalencephaly; leukoencephalopathy with swelling and a discrepantly mild course; leukoencephalopathy with swelling and cysts; LVM; megalencephalic leukodystrophy megalencephaly-cystic leukodystorphy syndrome; megalencephaly-cystic leukodystrophy
Parent terms: is a leukodystrophy; is a Cysts; is a Hereditary Central Nervous System Demyelinating Diseases

Genes annotated directly (2):
- MLC1 (modulator of VRAC current 1): confidence 5, MedlinePlus
- HEPACAM (hepatic and glial cell adhesion molecule): confidence 5, MedlinePlus
